Organism: Homo sapiens
Source: miEAA, miRWalk GO mature

microRNAs (25):
- hsa-miR-125b-5p
- hsa-miR-128-3p
- hsa-miR-548d-3p
- hsa-miR-542-5p
- hsa-miR-124-3p
- hsa-miR-21-5p
- hsa-miR-1-3p
- hsa-miR-133b
- hsa-miR-16-5p
- hsa-miR-7-5p
- hsa-miR-146a-5p
- hsa-miR-155-5p
- hsa-let-7a-5p
- hsa-miR-27a-3p
- hsa-miR-559
- hsa-miR-199b-5p
- hsa-miR-30a-5p
- hsa-miR-205-5p
- hsa-miR-133a-3p
- hsa-miR-125a-5p
- hsa-miR-199a-5p
- hsa-miR-326
- hsa-miR-301b-3p
- hsa-miR-331-3p
- hsa-miR-335-5p

microRNA set: GO0005006 epidermal growth factor activated receptor activity
